Set: serous gland
Species: Homo sapiens
Database: Harmonizome dataset TISSUES Text-mining Tissue Protein Expression Evidence Scores
Description: An exocrine gland that produces a watery, protein rich secretion, as opposed to a carbohydrate rich mucous secretion. (BRENDA Tissue and Enzyme Source Ontology, BTO_0001837)
Set type: tissue
Association: protein-tissue associations from automated text-mining of biomedical literature
Measurement: association by text-mining

Genes (107):
- PNLIP (pancreatic lipase)
- PAPLN (papilin, proteoglycan like sulfated glycoprotein)
- RSPO4 (R-spondin 4)
- LCN1 (lipocalin 1)
- MUC7 (mucin 7, secreted)
- AMBP (alpha-1-microglobulin/bikunin precursor)
- AMTN (amelotin)
- BPIFA2 (BPI fold containing family A member 2)
- LYZ (lysozyme)
- IL17RA (interleukin 17 receptor A)
- CFTR (CF transmembrane conductance regulator)
- LIPA (lipase A, lysosomal acid type)
- BIK (BCL2 interacting killer)
- CTDSP2 (CTD small phosphatase 2)
- AQP5 (aquaporin 5)
- STATH (statherin)
- LTF (lactotransferrin)
- BPIFA1 (BPI fold containing family A member 1)
- PLAU (plasminogen activator, urokinase)
- RHAG (Rh associated glycoprotein)
- MUC16 (mucin 16, cell surface associated)
- KLK11 (kallikrein related peptidase 11)
- FCGR3A (Fc gamma receptor IIIa)
- SCNN1G (sodium channel epithelial 1 subunit gamma)
- PTGDR2 (prostaglandin D2 receptor 2)
- HELZ (helicase with zinc finger)
- CLPS (colipase)
- AQP4 (aquaporin 4)
- TPT1 (tumor protein, translationally-controlled 1)
- CST4 (cystatin S)
- TYMP (thymidine phosphorylase)
- CEL (carboxyl ester lipase)
- TFF2 (trefoil factor 2)
- MUC5B (mucin 5B, oligomeric mucus/gel-forming)
- DUOX1 (dual oxidase 1)
- TFF1 (trefoil factor 1)
- BPI (bactericidal permeability increasing protein)
- MAF (MAF bZIP transcription factor)
- TAC1 (tachykinin precursor 1)
- TFF3 (trefoil factor 3)
- SLPI (secretory leukocyte peptidase inhibitor)
- SPHK1 (sphingosine kinase 1)
- PAPPA (pappalysin 1)
- MUC4 (mucin 4, cell surface associated)
- CHRFAM7A (CHRNA7 (exons 5-10) and FAM7A (exons A-E) fusion)
- VASH2 (vasohibin 2)
- ABO (ABO, alpha 1-3-N-acetylgalactosaminyltransferase and alpha 1-3-galactosyltransferase)
- NOX1 (NADPH oxidase 1)
- CA3 (carbonic anhydrase 3)
- ARHGAP18 (Rho GTPase activating protein 18)
- AQP3 (aquaporin 3 (Gill blood group))
- STARD13 (StAR related lipid transfer domain containing 13)
- SLC25A20 (solute carrier family 25 member 20)
- UPP1 (uridine phosphorylase 1)
- HMGA2 (high mobility group AT-hook 2)
- SP7 (Sp7 transcription factor)
- VIP (vasoactive intestinal peptide)
- ST14 (ST14 transmembrane serine protease matriptase)
- TGFBR2 (transforming growth factor beta receptor 2)
- VASH1 (vasohibin 1)
- TGFB1 (transforming growth factor beta 1)
- HPGDS (hematopoietic prostaglandin D synthase)
- BCAN (brevican)
- PLG (plasminogen)
- GSTM1 (glutathione S-transferase mu 1)
- CTSG (cathepsin G)
- SMAD3 (SMAD family member 3)
- IL32 (interleukin 32)
- HLA-E (major histocompatibility complex, class I, E)
- CXCL8 (C-X-C motif chemokine ligand 8)
- SMAD2 (SMAD family member 2)
- KRT14 (keratin 14)
- MYH2 (myosin heavy chain 2)
- IL17A (interleukin 17A)
- SEMA3C (semaphorin 3C)
- SRC (SRC proto-oncogene, non-receptor tyrosine kinase)
- GCH1 (GTP cyclohydrolase 1)
- UGDH (UDP-glucose 6-dehydrogenase)
- TGFBR1 (transforming growth factor beta receptor 1)
- ASPN (asporin)
- SDC1 (syndecan 1)
- AIRE (autoimmune regulator)
- CRABP2 (cellular retinoic acid binding protein 2)
- BAG3 (BAG cochaperone 3)
- DHDH (dihydrodiol dehydrogenase)
- ANPEP (alanyl aminopeptidase, membrane)
- GLB1 (galactosidase beta 1)
- HGF (hepatocyte growth factor)
- ERBB2 (erb-b2 receptor tyrosine kinase 2)
- HBEGF (heparin binding EGF like growth factor)
- GPX3 (glutathione peroxidase 3)
- PDGFRB (platelet derived growth factor receptor beta)
- G6PC1 (glucose-6-phosphatase catalytic subunit 1)
- IKZF1 (IKAROS family zinc finger 1)
- ERBB4 (erb-b2 receptor tyrosine kinase 4)
- FGFR1 (fibroblast growth factor receptor 1)
- AKT1 (AKT serine/threonine kinase 1)
- KDR (kinase insert domain receptor)
- CLDN3 (claudin 3)
- MUC6 (mucin 6, oligomeric mucus/gel-forming (gene/pseudogene))
- HNF1B (HNF1 homeobox B)
- CLDN4 (claudin 4)
- ZEB1 (zinc finger E-box binding homeobox 1)
- EGFR (epidermal growth factor receptor)
- CLDN1 (claudin 1)
- CLDN7 (claudin 7)
- ERBB3 (erb-b2 receptor tyrosine kinase 3)
